Organism: Mus musculus
Source: miEAA, miRTarBase mature

microRNAs (4):
mmu-miR-190a-5p, mmu-miR-205-5p, mmu-miR-712-5p, mmu-miR-7b-5p

microRNA set: Cacnb4
